MP_ABNORMAL_NEURON_SPECIFICATION
Mus musculus, MSigDB 2026.2.Mm, Mammalian Phenotype Ontology

defects in the developmental patterning of neurons resulting in ectopic placement, decreased numbers or absence of mature neurons

Exact source: MP:0002948

Members (12):
Ift56 Gpsm2 Cadps2 Nkx6-1 Napa Tbc1d7 Gli2 Nkx2-2 Disp1 Olig3 Tulp3 Isl2
